Organism: Homo sapiens
Source: Rat Genome Database Pathway Ontology annotations
Evidence codes: EXP inferred from experiment

Genes annotated directly: EXP from SMPDB (30):
ABAT, ACAA2, ACAD8, ACADM, ACADS, ACADSB, ACAT1, ALDH2, ALDH6A1, AOX1, AUH, BCAT1, BCKDHA, BCKDHB, DBT, DLD, ECHS1, HIBADH, HIBCH, HMGCL, HMGCS2, HSD17B10, IVD, MCCC1, MCCC2,
MCEE, MMUT, OXCT1, PCCA, PCCB

Pathway: 3-methylglutaconic aciduria type 1 pathway
A rare autosomal recessive condition resulting from alterations in leucine metabolism.
Identifier: PW:0002274
Synonyms: 3-methylglutaconyl-CoA hydratase deficiency pathway; 3MG-CoA hydratase deficiency pathway; MGA1 pathway; MGA type I pathway; type I 3-Methylglutaconic aciduria disease pathway; type I 3-Methylglutaconic aciduria pathway
Parent terms: is a inborn error of metabolism pathway
